Disease: spermatogenic failure 95
Species: Xenopus laevis
Database: Alliance of Genome Resources disease annotations
Description: A spermatogenic failure characterized by multiple morphologic abnormalities of the sperm flagella and markedly reduced progressive sperm motility that has material basis in homozygous mutation in the CFAP57 gene on chromosome 1p34.2.
Identifier: DOID:0070594
Synonyms: CFAP57-RELATED DISORDER; SPGF95
Parent terms: is a autosomal recessive disease; is a spermatogenic failure
Evidence codes: IEA electronic annotation

Associated genes (1):
- cfap57.L (cilia and flagella associated protein 57 L homeolog): implicated via orthology, IEA based on CFAP57 (Hsa)
